Set: BL7244 (MAST4)
Species: Homo sapiens
Database: Harmonizome dataset NURSA Protein Complexes
Set type: protein complex
Association: protein-protein complex associations by identification of protein in complex recovered using IP-MS
Measurement: protein complex by immuno-precipitation followed by mass spectrometry

Genes (222):
ACACA, ACTB, ACTL6A, ACTN4, ACTR1B, AHNAK2, ALDH1A3, ALDOA, AMPD2, ANLN, ANXA2, API5, APOH, ARHGEF2, ASAP2, ATP5F1B, ATXN2, BANF1, BPIFB4, BTBD16, C4A, CAPZA1, CAPZB, CCAR1, CCAR2,
CCT5, CD2AP, CDADC1, CDC5L, CKMT1B, CLTC, DCD, DDB1, DDX11, DDX17, DDX19B, DDX39A, DDX3Y, DDX5, DEAF1, DHRS9, DIDO1, DNAJC11, DNM1L, DNM2, DSG1, DSP, EEF1A1, EEF1B2, EEF1D,
EEF1G, EFHD2, EIF4A1, EME1, EML4, ENO1, EP300, EPRS1, EXOSC10, FHL3, FLG2, FLNA, GAPDH, GATAD2A, GCN1, GLUL, GSTP1, GTF2I, H2AC14, H2AC20, H2BC3, H3C13, H4C1, HCFC1, HDAC1,
HLTF, HMG20B, HNRNPK, HNRNPM, HNRNPU, HRNR, HSD17B4, HSP90AA1, HSP90AB1, HSP90B1, HSPA1A, HSPA5, HSPA8, HSPB1, HSPD1, IQGAP1, JUP, KDM1A, KPNB1, LCN2, LDHA, LGALS7B, LMNA, LSM12, MAD1L1,
MATR3, MBP, MIF, MKI67, MSH2, MSH6, MUS81, MYH9, MYL6, NDRG1, NEK1, NIBAN2, NPM1, NUCLEOLIN, NUMA1, PARP1, PBRM1, PCBP1, PCBP2, PDXDC1, PHC3, PHF21A, PHGDH, PKM, PKP1,
PLS1, POF1B, PPP1CB, PRDX1, PRPF19, PSMA6, PSMA8, PTBP1, PYCR3, R3HCC1L, RAB37, RACGAP1, RAD50, RANGAP1, RBBP4, RBBP5, RBM10, RBM33, RCOR1, RFC2, RFC3, RFC4, RPL11, RPL8, RPL9,
RPLP0, RPS2, RPS3, RPS4X, RPS8, RPSA, RUVBL1, RUVBL2, S100A11, S100A14, S100A7, S100A8, S100A9, S100P, SAMD3, SAR1A, SEC13, SEPTIN9, SERPINB3, SERPINB4, SF3B3, SFN, SFPQ, SH3KBP1, SLTM,
SLX4, SMARCC2, SMARCE1, SYNCRIP, TAF6, TAGLN2, TARDBP, TBC1D2, TBL1XR1, TDRD7, TFE3, TIMP1, TLK2, TMPO, TOP2A, TPD52, TPD52L2, TPI1, TPR, TPX2, TRIM28, TRIM4, TRIP13, TRUB1, TUBA1C,
TUBA4A, TUBB, TUBB2B, TUBB3, TUBB4B, TUBB6, TYMP, UBQLN1, UCHL5, VARS1, VCP, VDAC1, VDAC2, VIM, VTN, WRNIP1, XRCC6, YWHAB, YWHAE, YWHAZ, ZBTB43, ZFP91
